Set: TBR1 human tf ARCHS4 coexpression
Species: Homo sapiens
Database: Enrichr library ARCHS4 TFs Coexp
Set type: genes whose expression correlates most with the named gene across public RNA-seq samples
Resource: http://amp.pharm.mssm.edu/archs4

Genes (299):
AC006509.7, AC007365.4, AC009014.3, AC069154.4, AC079150.2, ADCY2, ADGRG1, ANK3, ANKRD33, ANKS1B, APBA2, APC2, APLP1, ARHGEF4, ARHGEF9, ARK2C, ARMCX7P, ASIC1, ATAT1, ATCAY, ATP6V1G2, ATP8A2, B3GAT1, BAALC, BARHL2,
BCLAF3, BEX1, BEX4, BRD9P2, BRINP1, BRSK2, CACNB3, CAMK2N2, CAMKV, CARMIL3, CASTOR3P, CCDC184, CDK5R1, CDK5R2, CDKN1C, CDKN2D, CELF3, CELF5, CELSR3, CEP97, CHN2, CHRNA4, CHST8, CLIP3, CNGB1,
CNIH2, CNTFR, CNTNAP2, CPNE9, CRMP1, CTC-505O3.1, CTNNA2, CTNND2, CTXN1, DCC, DDAH2, DDX50P2, DENND6B, DIO3, DMRTA2, DNER, DPYSL3, DPYSL4, DPYSL5, DRC5, DTX3, EFNA3, EFS, ELAVL3, ELAVL4,
EMX2, ENO2, EOMES, EPB41L1, EPHA8, EPHB1, EXTL1, EYA1, FAM219A, FAM89B, FANK1, FBLL1, FBXL2, FBXO22, FEZF1, FIMP1, FNDC5, FXYD6, GAL3ST4, GALNT9, GAP43, GDAP1L1, GDI1, GDPD1, GJD2,
GKAP1, GNAS, GNAZ, GNG3, GNG4, GNG8, GPC2, GPR153, GPR6, GRIK5, GTF2IP1, GUSBP3, H2BW2, H3P6, HCN3, HNRNPA1P40, HSPA4, IGSF21, INA, INAFM1, INSM1, INSM2, ISLR2, JPH3, JPH4,
KALRN, KATNAL1, KHDRBS3, KIF21B, KIF3A, KIF3C, KIF5C, KLC1, KLHL35, L1CAM, LEMD1, LHFPL4, LHX1, LHX2, LHX5, LIN7B, LINGO1, LINGO2, LLNLF-187D8.1, LMO2, LMTK3, LRP8, LRRC4B, LRRC55, LRRIQ1,
LY6H, MAB21L2, MAFF, MAGI3, MAP1B, MAP1LC3A, MAP2, MAP6, MAPT, MATCAP1, MORN4, MPP3, MRPS17P1, MSANTD3-TMEFF1, MTND3P25, MYO16, MYT1, NACAD, NAV1, NDRG4, NEDD4L, NEFM, NEFMP1, NFASC, NHLH1,
NICOL1, NKAIN4, NMNAT2, NOP56P1, NPIPA3, NPM1P40, NRN1, NSG2, NYAP1, PAFAH1B2, PAK3, PAK5, PALM, PCBP4, PCDHA13, PGM5P2, PHF21B, PI4KAP1, POU2F2, PPDPF, PPP1R1A, PRKCG, PROB1, PSD2, PSG2,
PTH2, RAB28P5, RAB3A, RAB6B, RAB9B, RBP1, RCAN2, REEP2, REM2, RGPD1, RIMS2, RIMS3, RORB, RP11-111M22.2, RP11-157L10.1, RP11-172F4.2, RP11-178C3.6, RP11-272L13.4, RP11-283C24.2, RP11-325O24.5, RP11-347C12.1, RP11-384C12.1, RP11-83J16.3, RP11-83M16.1, RP5-878I13.1,
RPAIN, RPL17P11, RPL17P25, RPL17P44, RPL30P13, RPL31P15, RPS15AP38, RSPO3, SAMD14, SAT2, SBK1, SCN3B, SCRT1, SCX, SEMA5B, SEPTIN3, SEZ6L2, SHC2, SHF, SHISA7, SINHCAFP3, SLC22A17, SLIT1, SOBP, SSBP3,
STAG2, STMN2, STMN3, STMN4, STPG2, STXBP1, SV2A, SVBP, SYP, SYT17, SYT5, TAC3, TAGLN3, TCAF1, TCEAL5, TENM4, TMEM121B, TMEM163, TMEM198, TMEM35A, TMEM59L, TRH, TSPAN18, TTC3, TTC9B,
TTLL7, TUBA1A, TUBB2A, TUBB2B, TUBB3, TXNL4A, UBE2R2, UCHL1, UNCX, VPS37D, VSTM2B, WDR86, XPA, YPEL1, YPEL4, ZC3HAV1L, ZCCHC12, ZFHX2, ZFTA, ZNF738, ZNF775, ZSCAN1, ZSCAN18, ZSCAN2
